GO term: Langerhans cell differentiation
Species: Rattus norvegicus
Database: Gene Ontology annotations
Description: The process in which a precursor cell type acquires the specialized features of a Langerhans cell.
Identifier: GO:0061520
Parent terms: is a myeloid dendritic cell differentiation
Aspect: biological process
Evidence codes: ISO sequence orthology

Genes annotated directly (2):
- Itgb6 (integrin subunit beta 6): acts upstream of or within, ISO
- Itgb8 (integrin subunit beta 8): acts upstream of or within, ISO
